Organism: Canis lupus familiaris
Source: Gene Ontology annotations
Aspect: cellular component
Evidence codes: IEA electronic annotation

Genes annotated directly (1):
- PIK3C3 (phosphatidylinositol 3-kinase catalytic subunit type 3): is active in, IEA

Further genes annotated to more specific terms (9):
- GRIPAP1 (GRIP1 associated protein 1)
- RAB11A (RAB11A, member RAS oncogene family)
- STX12 (syntaxin 12)
- SNX27 (sorting nexin 27)
- PICK1 (protein interacting with PRKCA 1)
- VPS26B (VPS26, retromer complex component B)
- AP3M1 (adaptor related protein complex 3 subunit mu 1)
- RAB11FIP3 (RAB11 family interacting protein 3)
- AKAP5 (A-kinase anchoring protein 5)

GO term: postsynaptic endosome
An endosomal compartment that is part of the post-synapse. Only early and recycling endosomes are typically present in the postsynapse.
Identifier: GO:0098845
Parent terms: is a endosome; part of postsynapse
Child terms with annotated genes: postsynaptic recycling endosome (8); postsynaptic early endosome (4); postsynaptic endosome membrane (2)
